# Heroin Metabolism Pathway

Organism: Rattus norvegicus
Source: PathWhiz, Enrichment Map gene sets
Note: members projected from human orthologs

Genes (4):
- Bche (butyrylcholinesterase)
- Ces1d (carboxylesterase 1D)
- Ces2h (carboxylesterase 2H)
- Oprm1 (opioid receptor, mu 1)

Identifier: PW000599
